Organism: Homo sapiens
Source: Harmonizome dataset HMDB Metabolites of Enzymes
Set type: metabolite
Association: protein-metabolite associations by manual literature curation
Measurement: association by literature curation

Genes (11):
ABCB1, ABCC1, ABCC2, ABCC3, ABCC4, ABCC5, ABCC6, CYP2B6, CYP2C8, CYP2C9, CYP3A4

Set: Sulfinpyrazone
A pyrazolidine that has formula C23H20N2O3S. (Chemical Entities of Biological Interest Ontology, CHEBI_9342)
Link: http://www.hmdb.ca/metabolites/HMDB15269
